# OXETHAZAINE

Organism: Homo sapiens
Source: Probes & Drugs

Targets (10):
- CYP2C19 (cytochrome P450 family 2 subfamily C member 19): biochemical pActivity 4.9
- CYP2D6 (cytochrome P450 family 2 subfamily D member 6 (gene/pseudogene)): biochemical pActivity 5.5
- CYP3A4 (cytochrome P450 family 3 subfamily A member 4): biochemical pActivity 5.1
- HIF1A (hypoxia inducible factor 1 subunit alpha): biochemical pActivity 5.1
- KMT2A (lysine methyltransferase 2A): biochemical pActivity 4.85
- LMNA (lamin A/C): biochemical pActivity 7.35
- MEN1 (menin 1): biochemical pActivity 4.85
- SCN1A (sodium voltage-gated channel alpha subunit 1): biochemical pActivity 5.64
- SCN2A (sodium voltage-gated channel alpha subunit 2): biochemical pActivity 5.64
- SCN3A (sodium voltage-gated channel alpha subunit 3): biochemical pActivity 5.64
